# positive regulation of clathrin-dependent endocytosis

Organism: Homo sapiens
Source: Gene Ontology annotations
Aspect: biological process
Evidence codes: IMP mutant phenotype; ISS sequence or structural similarity

Any process that activates or increases the frequency, rate or extent of clathrin-mediated endocytosis.

Genes annotated directly (3):
- DAB2 (DAB adaptor protein 2): involved in, IMP PMID:16984970
- DGKD (diacylglycerol kinase delta): involved in, IMP PMID:17880279
- WASL (WASP like actin nucleation promoting factor): involved in, ISS

Identifier: GO:2000370
Synonyms: positive regulation of clathrin coated pit-dependent endocytosis; positive regulation of clathrin-mediated endocytosis
Parent terms: is a positive regulation of receptor-mediated endocytosis; is a regulation of clathrin-dependent endocytosis
Regulates: positively regulates clathrin-dependent endocytosis
